Gene group: Small nucleolar ribonucleoprotein complexes (SRNPS)
Species: Drosophila melanogaster
Database: FlyBase gene groups
Identifier: FBgg0001761
Child terms with annotated genes: C/d small nucleolar ribonucleoprotein complex (C-DRNP) (4); H/aca small nucleolar ribonucleoprotein complex (H-ACA) (4)

C/d small nucleolar ribonucleoprotein complex (C-DRNP) (4):
Fib, U3-55K, nop5, Nop56

H/aca small nucleolar ribonucleoprotein complex (H-ACA) (4):
Gar1, NHP2, Nop10, Nop60B
